Gene list: TCA cycle
Species: Homo sapiens
Database: Harmonizome dataset PANTHER Pathways
Description: A nearly universal metabolic pathway in which the acetyl group of acetyl coenzyme A is effectively oxidized to two CO2 and four pairs of electrons are transferred to coenzymes. The acetyl group combines with oxaloacetate to form citrate, which undergoes successive transformations to isocitrate, 2-oxoglutarate, succinyl-CoA, succinate, fumarate, malate, and oxaloacetate again, thus completing the cycle. In eukaryotes the tricarboxylic acid is confined to the mitochondria. See also glyoxylate cycle. (Gene Ontology, GO_0006099)
Link: http://www.pantherdb.org/pathway/pathDetail.do?clsAccession=P00051
Set type: pathway
Association: protein-pathway associations from curated pathways
Measurement: association by literature curation

Genes (9):
ACO2, CS, FH, MDH1, OGDH, PDHA1, PDHA2, SDHC, SUCLG1
